Cell type: regulatory T cell, palatine tonsil
Species: Homo sapiens
Database: Human Reference Atlas ASCT+B tables
Located in: tonsil secondary follicle; germinal center; tonsil germinal center
Organ: palatine tonsil

Gene markers (1):
FOXP3

Protein markers (3):
CD4, CD3, Ki67
